Gene set: enlarged
Species: Homo sapiens
Database: Harmonizome dataset GeneRIF Biological Term Annotations
Set type: biological term
Association: gene-biological term associations from literature-supported statements describing functions of genes
Measurement: association by literature curation

Genes (54):
ATG2A, MAPK1, HAS3, CDK4, PSEN2, PRKCH, ISCA1, CD247, KLK3, GGA3, CDH1, CTNNB1, ROCK1, MUC16, NELFA, FKBP14, MECOM, SOX10, TIMP1, ATP6V1B1, PPARG, UBXN6, CAV1, VAMP3, HNF1B,
VEGFA, FOXI1, ATP6V0A4, NELFCD, VCP, FASLG, CCL11, RAB5A, RAB10, HMOX1, ISCA2, SHOX, TP53, KCNJ10, STARD3NL, ESR1, IBA57, SF1, ADIPOQ, NELFE, CIDEA, ESR2, NOS3, RNF167, SLC26A4,
CD226, NELFB, CCNA1, ATG2B
